Organism: Homo sapiens
Source: Rat Genome Database disease ontology annotations
Evidence codes: EXP inferred from experiment; IAGP association of genotype and phenotype; ISS sequence or structural similarity

Genes annotated directly (5):
- ERBB4 (erb-b2 receptor tyrosine kinase 4): IAGP from ClinVar PMID:25741868
- OPTN (optineurin): IAGP from ClinVar PMID:20428114
- SOD1 (superoxide dismutase 1): IAGP from ClinVar PMID:14506936
- TARDBP (TAR DNA binding protein): EXP from CTD; IAGP from ClinVar; IAGP from OMIM; 22 more
- TUBA4A (tubulin alpha 4a): IAGP from ClinVar PMID:25741868

Disease: amyotrophic lateral sclerosis type 10
An amyotrophic lateral sclerosis that has material basis in mutation in the TARDBP gene on chromosome 1.
Identifier: DOID:0060201
Synonyms: ALS10; amyotrophic lateral sclerosis 10; AMYOTROPHIC LATERAL SCLEROSIS 10 WITH OR WITHOUT FRONTOTEMPORAL DEMENTIA
Parent terms: is a amyotrophic lateral sclerosis
